Leber hereditary optic neuropathy
Homo sapiens, Enrichr library Rare Diseases GeneRIF ARCHS4 Predictions

Set type: genes associated with a disease
Resource: https://www.ncbi.nlm.nih.gov/gene/about-generif

Genes (200):
AAMDC AC073065.3 AC110926.4 AC156455.2 ACSL6 ADGRD2 AFMID AL354828.2 ANKS1B AP006285.1 AP006285.2 AP1M1 AP4S1 ASPA ATCAY ATP1A4 ATP5MJ BCAS4 BEX1 BTBD7P1 C2orf81 C2orf92 C4orf36 C5AR2 CA5A
CACNA1D CATSPERG CCDC24 CCDC27 CCDC30 CCDC38 CCNB3P1 CDKL5 CELF5 CFAP97D1 CMB9-22P13.1 CNR2 COA8 COX5B COX7A2 COX7B CRPPA CTC-281F24.3 CTD-2521M24.4 DALRD3 DAPK2 DDX25 DISP2 DMAC2L DOC2A
DPP6 EFCAB11 ELOB ETFB FAM221A FAM227A FBXO27 FBXO48 FN3K FRRS1L FXYD6 GNG4 GNRHR2 GSDMA GSTO2 GTF2IRD2 HCAR1 HERC2P5 HERC2P8 HINFP HNRNPA1P54 IFT22 IGHVII-30-43 IZUMO2 KB-1980E6.2
KCNA7 KCNG4 KLHL33 LINC02210 LRMDA LRRC2 LRRC57 LRTOMT MARVELD2 MAST1 MCF2L2 MGST3 MKRN9P MOGAT3 MORN3 MPLKIP MYLK3 NCMAP NDUFA7 NDUFA9 NDUFB8 NDUFS8 NICOL1 NOS1 NPFFR1
ODAPH OLA1P3 OPRD1 P2RX5-TAX1BP3 PAAF1 PAK3 PCDHB1 PDE4C PDE6A PDZD7 PGBD4 PGM5P2 PHPT1 PKD1L2 PLA2G4C PLIN5 POLR2I PRKN PSMG4 PSPN PTGES3L PTGR2 RGR RILPL1 RLBP1
RNFT2 RP1-34L19.1 RP11-111M22.2 RP11-15G8.1 RP11-229P13.2 RP11-286N22.8 RP11-307A17.2 RP11-77H9.1 RP5-1000K24.2 RPAIN RPLP0P2 RPP14 RPS6KA5 RSKR SAG SCAND2P SCLY SEC14L6 SELENOW SERF1A SHOX SLC1A6 SLC25A16 SLC25A4 SLC26A8
SLC27A1 SLC27A5 SLC2A11 SLC35E3 SLC36A2 SLC9A4 SNRNP35 SPINK9 SPIRE2 SPRYD4 SRGAP3 STOML1 STPG1 TACC2 TCF23 TMEM192 TMEM213 TMEM266 TRAPPC5 TRIM72 TRIM73 TSLIG1 TSLIG3C TSPAN10 TUBA1A
UQCR10 UQCR11 UQCRQ USHBP1 XKR4 XPNPEP3 YIPF4 YWHAQP5 ZBTB8A ZBTB8B ZDHHC24 ZNF26 ZNF382 ZNF383 ZNF385C ZNF506 ZNF556 ZNF674 ZNF688 ZNF70 ZNF713 ZNF716 ZNF774 ZNF793 ZNF891
